Organism: Mus musculus
Source: miEAA, TransmiR Transcription factors precursor

microRNAs (352):
mmu-let-7a-2 mmu-let-7b mmu-let-7c-2 mmu-let-7g mmu-mir-100 mmu-mir-101c mmu-mir-103-1 mmu-mir-103-2 mmu-mir-105 mmu-mir-1190 mmu-mir-1191b mmu-mir-1192 mmu-mir-12180 mmu-mir-12181 mmu-mir-12184 mmu-mir-12185 mmu-mir-12194 mmu-mir-12196 mmu-mir-12197 mmu-mir-12201 mmu-mir-12203 mmu-mir-1231 mmu-mir-124-1 mmu-mir-124-2 mmu-mir-124-3
mmu-mir-1249 mmu-mir-124b mmu-mir-125b-1 mmu-mir-125b-2 mmu-mir-126a mmu-mir-126b mmu-mir-128-1 mmu-mir-1291 mmu-mir-1306 mmu-mir-130a mmu-mir-133a-1 mmu-mir-133b mmu-mir-135b mmu-mir-137 mmu-mir-140 mmu-mir-143 mmu-mir-145a mmu-mir-148a mmu-mir-148b mmu-mir-151 mmu-mir-15a mmu-mir-16-1 mmu-mir-181c mmu-mir-181d mmu-mir-182
mmu-mir-183 mmu-mir-1843a mmu-mir-185 mmu-mir-186 mmu-mir-188 mmu-mir-1893 mmu-mir-1897 mmu-mir-1901 mmu-mir-1905 mmu-mir-190a mmu-mir-1928 mmu-mir-1933 mmu-mir-1936 mmu-mir-1938 mmu-mir-1941 mmu-mir-1942 mmu-mir-1945 mmu-mir-1946b mmu-mir-1947 mmu-mir-1950 mmu-mir-1951 mmu-mir-1953 mmu-mir-1958 mmu-mir-1962 mmu-mir-1966
mmu-mir-1967 mmu-mir-196a-1 mmu-mir-199a-1 mmu-mir-199a-2 mmu-mir-199b mmu-mir-1b mmu-mir-201 mmu-mir-204 mmu-mir-206 mmu-mir-210 mmu-mir-211 mmu-mir-214 mmu-mir-218-2 mmu-mir-22 mmu-mir-23b mmu-mir-24-1 mmu-mir-26a-1 mmu-mir-27b mmu-mir-2861 mmu-mir-28a mmu-mir-28b mmu-mir-29b-2 mmu-mir-29c mmu-mir-300 mmu-mir-3060
mmu-mir-3062 mmu-mir-3063 mmu-mir-3065 mmu-mir-3067 mmu-mir-3069 mmu-mir-3072 mmu-mir-3073a mmu-mir-3078 mmu-mir-3081 mmu-mir-3084-1 mmu-mir-3084-2 mmu-mir-3086 mmu-mir-3089 mmu-mir-3091 mmu-mir-3097 mmu-mir-3099 mmu-mir-30c-1 mmu-mir-30e mmu-mir-3100 mmu-mir-3104 mmu-mir-3106 mmu-mir-3108 mmu-mir-3109 mmu-mir-3154 mmu-mir-328
mmu-mir-33 mmu-mir-330 mmu-mir-338 mmu-mir-339 mmu-mir-342 mmu-mir-343 mmu-mir-345 mmu-mir-346 mmu-mir-3473e mmu-mir-3569 mmu-mir-3618 mmu-mir-376a mmu-mir-376b mmu-mir-376c mmu-mir-3960 mmu-mir-3971 mmu-mir-449a mmu-mir-449b mmu-mir-449c mmu-mir-491 mmu-mir-5046 mmu-mir-5098 mmu-mir-5100 mmu-mir-5104b mmu-mir-5112
mmu-mir-5114 mmu-mir-5118 mmu-mir-5122 mmu-mir-5123 mmu-mir-5125 mmu-mir-5126 mmu-mir-5131 mmu-mir-5133 mmu-mir-5134 mmu-mir-5135 mmu-mir-532 mmu-mir-547 mmu-mir-5616 mmu-mir-5618 mmu-mir-5619 mmu-mir-5620 mmu-mir-5623 mmu-mir-5624 mmu-mir-598 mmu-mir-6236 mmu-mir-6335 mmu-mir-6345 mmu-mir-6346 mmu-mir-6351 mmu-mir-6358
mmu-mir-6362 mmu-mir-6368 mmu-mir-6370 mmu-mir-6371 mmu-mir-6374 mmu-mir-6386 mmu-mir-6394 mmu-mir-6402 mmu-mir-6403 mmu-mir-6405 mmu-mir-6406 mmu-mir-6407 mmu-mir-6420 mmu-mir-654 mmu-mir-6540 mmu-mir-667 mmu-mir-6715 mmu-mir-674 mmu-mir-676 mmu-mir-678 mmu-mir-688 mmu-mir-6896 mmu-mir-6900 mmu-mir-6902 mmu-mir-6903
mmu-mir-6905 mmu-mir-6906 mmu-mir-6907 mmu-mir-6908 mmu-mir-6909 mmu-mir-691 mmu-mir-6910 mmu-mir-6911 mmu-mir-6913 mmu-mir-6916 mmu-mir-6919 mmu-mir-692-1 mmu-mir-692-2 mmu-mir-6920 mmu-mir-6921 mmu-mir-6922 mmu-mir-6923 mmu-mir-6928 mmu-mir-6931 mmu-mir-6933 mmu-mir-6936 mmu-mir-6937 mmu-mir-6940 mmu-mir-6941 mmu-mir-6945
mmu-mir-6951 mmu-mir-6954 mmu-mir-6957 mmu-mir-6958 mmu-mir-6959 mmu-mir-6962 mmu-mir-6963 mmu-mir-6968 mmu-mir-697 mmu-mir-6973b mmu-mir-6974 mmu-mir-6975 mmu-mir-6976 mmu-mir-6977 mmu-mir-698 mmu-mir-6984 mmu-mir-6985 mmu-mir-6990 mmu-mir-6994 mmu-mir-6996 mmu-mir-6998 mmu-mir-6999 mmu-mir-700 mmu-mir-7000 mmu-mir-7001
mmu-mir-7003 mmu-mir-7004 mmu-mir-7005 mmu-mir-7009 mmu-mir-7012 mmu-mir-7015 mmu-mir-7016 mmu-mir-7019 mmu-mir-7020 mmu-mir-7021 mmu-mir-7022 mmu-mir-7024 mmu-mir-7026 mmu-mir-7028 mmu-mir-7032 mmu-mir-7035 mmu-mir-7036b mmu-mir-7037 mmu-mir-7039 mmu-mir-7040 mmu-mir-7041 mmu-mir-7042 mmu-mir-7046 mmu-mir-7047 mmu-mir-705
mmu-mir-7052 mmu-mir-7055 mmu-mir-7056 mmu-mir-706 mmu-mir-7061 mmu-mir-7062 mmu-mir-7066 mmu-mir-7068 mmu-mir-7075 mmu-mir-7076 mmu-mir-7079 mmu-mir-708 mmu-mir-7080 mmu-mir-7081 mmu-mir-7083 mmu-mir-7084 mmu-mir-7087 mmu-mir-7088 mmu-mir-709 mmu-mir-7090 mmu-mir-7093 mmu-mir-7115 mmu-mir-7116 mmu-mir-7117 mmu-mir-7118
mmu-mir-7119 mmu-mir-713 mmu-mir-721 mmu-mir-7212 mmu-mir-7214 mmu-mir-7224 mmu-mir-7225 mmu-mir-7229 mmu-mir-7233 mmu-mir-7235 mmu-mir-7237 mmu-mir-7240 mmu-mir-7243 mmu-mir-762 mmu-mir-763 mmu-mir-7648 mmu-mir-7653 mmu-mir-7654 mmu-mir-7656 mmu-mir-7657 mmu-mir-7658 mmu-mir-7659 mmu-mir-7660 mmu-mir-7663 mmu-mir-7664
mmu-mir-7667 mmu-mir-767 mmu-mir-7670 mmu-mir-7677 mmu-mir-7681 mmu-mir-7685 mmu-mir-7687 mmu-mir-7688 mmu-mir-7689 mmu-mir-8092 mmu-mir-8093 mmu-mir-8094 mmu-mir-8095 mmu-mir-8097 mmu-mir-8106 mmu-mir-8107 mmu-mir-8108 mmu-mir-8112 mmu-mir-8114 mmu-mir-8115 mmu-mir-8119 mmu-mir-8120 mmu-mir-876 mmu-mir-877 mmu-mir-9-2
mmu-mir-96 mmu-mir-9768

microRNA set: Neurod2
